PMC4026397 F4
Homo sapiens, Enrichr library PFOCR Pathways 2023

Study: PMC4026397
Set type: genes read from a pathway figure of a published paper
Resource: https://pfocr.wikipathways.org/

Genes (13):
MYD88, SMAD4, SMAD3, NOX4, IRAK1, TIRAP, IRAK2, SMAD2, TGFBR1, TRAF6, IRAK4, TLR4, BAMBI
